# Epen_65, allen brain

Organism: Homo sapiens
Source: Human Reference Atlas ASCT+B tables
Organ: allen brain
References: Siletti, Kimberly et al. 2022. "Transcriptomic diversity of cell types across the adult human brain." bioRxiv. https://doi.org/10.1101/2022.10.12.511898; https://doi.org/10.1101/2022.10.12.511898

Gene markers (3):
- DTHD1 (death domain containing 1)
- FGFR3 (fibroblast growth factor receptor 3)
- TNC (tenascin C)

Located in: brain
